negative regulation of cell adhesion involved in single-species biofilm formation
Candida albicans SC5314, Gene Ontology annotations

Any process that stops, prevents or reduces the frequency, rate or extent of cell adhesion involved in single-species biofilm formation.

Identifier: GO:1900188
Synonyms: down regulation of cell adhesion involved in single-species biofilm formation; down-regulation of cell adhesion involved in single-species biofilm formation; downregulation of cell adhesion involved in single-species biofilm formation
Parent terms: is a negative regulation of cell-substrate adhesion
Regulates: negatively regulates cell adhesion involved in single-species biofilm formation
Aspect: biological process
Evidence codes: IMP mutant phenotype

Genes annotated directly (1):
- TPK1 (cAMP-dependent protein kinase catalytic subunit TPK1): acts upstream of or within, IMP PMID:22882910
